Organism: Mus musculus
Source: Mouse Genome Informatics, Mammalian Phenotype annotations of single-gene genotypes

Genes whose perturbation gives this phenotype (1):
- Msh2 (mutS homolog 2): Msh2<tm1Whl>/Msh2<tm1Whl> PMID:12234974

Phenotype: increased lymphoblastic lymphoma incidence
higher than normal incidence of diffuse lymphoma with supradiaphragmatic distribution and T lymphocytes having convoluted nuclei
Identifier: MP:0009320
Parent terms: is a increased T cell derived lymphoma incidence
